Organism: Homo sapiens
Source: Enrichr library Rummagene kinases
Set type: gene sets mined from supplementary tables of open-access papers
Resource: https://rummagene.com/

Genes (88):
- ACTN1 (actinin alpha 1)
- ADAM19 (ADAM metallopeptidase domain 19)
- AGAP3 (ArfGAP with GTPase domain, ankyrin repeat and PH domain 3)
- AIG1 (androgen induced 1)
- AJUBA (ajuba LIM protein)
- AMOT (angiomotin)
- APP (amyloid beta precursor protein)
- ASAP2 (ArfGAP with SH3 domain, ankyrin repeat and PH domain 2)
- BCAR3 (BCAR3 adaptor protein, NSP family member)
- BCL6B (BCL6B transcription repressor)
- BMAL2 (basic helix-loop-helix ARNT like 2)
- CCND1 (cyclin D1)
- CDC42BPB (CDC42 binding protein kinase beta)
- CDH5 (cadherin 5)
- CLDN12 (claudin 12)
- CNN3 (calponin 3)
- CTNNBIP1 (catenin beta interacting protein 1)
- CTNND1 (catenin delta 1)
- DMD (dystrophin)
- DOCK7 (dedicator of cytokinesis 7)
- EFNA1 (ephrin A1)
- EMP1 (epithelial membrane protein 1)
- ERF (ETS2 repressor factor)
- F13A1 (coagulation factor XIII A chain)
- FADS2 (fatty acid desaturase 2)
- FBLN1 (fibulin 1)
- FHL1 (four and a half LIM domains 1)
- FLT3 (fms related receptor tyrosine kinase 3)
- FRMD4B (FERM domain containing 4B)
- FXYD6 (FXYD domain containing ion transport regulator 6)
- FXYD6P3 (FXYD domain containing ion transport regulator 6 pseudogene 3)
- GCA (grancalcin)
- GLI3 (GLI family zinc finger 3)
- GNB4 (G protein subunit beta 4)
- GPRC5C (G protein-coupled receptor class C group 5 member C)
- GRB10 (growth factor receptor bound protein 10)
- GRK5 (G protein-coupled receptor kinase 5)
- IFIH1 (interferon induced with helicase C domain 1)
- IFITM2 (interferon induced transmembrane protein 2)
- IFITM3 (interferon induced transmembrane protein 3)
- IGFBP4 (insulin like growth factor binding protein 4)
- IKZF4 (IKAROS family zinc finger 4)
- ITPRIPL2 (ITPRIP like 2)
- KANK1 (KN motif and ankyrin repeat domains 1)
- KHK (ketohexokinase)
- KLHL3 (kelch like family member 3)
- LUZP1 (leucine zipper protein 1)
- MDFI (MyoD family inhibitor)
- MYO1B (myosin IB)
- MYO5C (myosin VC)
- NDRG1 (N-myc downstream regulated 1)
- NIBAN1 (niban apoptosis regulator 1)
- NID2 (nidogen 2)
- NPR1 (natriuretic peptide receptor 1)
- PACSIN3 (protein kinase C and casein kinase substrate in neurons 3)
- PCDHGC3 (protocadherin gamma subfamily C, 3)
- PCGF2 (polycomb group ring finger 2)
- PKN3 (protein kinase N3)
- PM20D2 (peptidase M20 domain containing 2)
- POFUT3 (protein O-fucosyltransferase 3)
- PRDM8 (PR/SET domain 8)
- PRR5L (proline rich 5 like)
- PRSS12 (serine protease 12)
- PXDC1 (PX domain containing 1)
- RAG1 (recombination activating 1)
- RAMP1 (receptor activity modifying protein 1)
- RAPGEF4 (Rap guanine nucleotide exchange factor 4)
- RASAL2 (RAS protein activator like 2)
- RASD1 (ras related dexamethasone induced 1)
- RGL1 (ral guanine nucleotide dissociation stimulator like 1)
- ROBO4 (roundabout guidance receptor 4)
- S100A16 (S100 calcium binding protein A16)
- SCARF1 (scavenger receptor class F member 1)
- SERPINH1 (serpin family H member 1)
- SETBP1 (SET binding protein 1)
- SLC16A2 (solute carrier family 16 member 2)
- SLCO2B1 (solute carrier organic anion transporter family member 2B1)
- SPRY4 (sprouty RTK signaling antagonist 4)
- TANC1 (tetratricopeptide repeat, ankyrin repeat and coiled-coil containing 1)
- TBKBP1 (TBK1 binding protein 1)
- TCEAL8 (transcription elongation factor A like 8)
- TNFRSF8 (TNF receptor superfamily member 8)
- TNNI2 (troponin I2, fast skeletal type)
- TOX (thymocyte selection associated high mobility group box)
- TRIM6 (tripartite motif containing 6)
- TSKU (tsukushi, small leucine rich proteoglycan)
- TYRO3 (TYRO3 protein tyrosine kinase)
- WDFY3 (WD repeat and FYVE domain containing 3)

Gene set: PMC7079160-GCC-59-295-s002.xlsx-15-Supplementary Table 15 Conserved IKZF1 Target Genes Implicated In BCR-ABL1 pre-B ALL ABL1
Study: PMC7079160
